Gene list: Russell-Silver syndrome
Species: Homo sapiens
Database: Enrichr library Rare Diseases AutoRIF Gene Lists
Set type: genes associated with a disease
Resource: https://amp.pharm.mssm.edu/geneshot/

Genes (172):
DDC, IGFALS, CYP19A1, CPA5, IGFBP1, TMBIM4, OBSL1, SGCE, KPNA2, KHDC3L, IGF1R, MMD, CUL7, AMH, SOX2, DLK1, UBC, PLAT, PEG10, M6PR, FAM50B, BPTF, CHAT, PGR, EGFR,
MEF2C, IMP3, SAR1B, GH2, NLRP5, PLAG1, SVOPL, IGF1, STAT5B, MEST, COBL, DOCK8, NES, CPA4, L3MBTL1, KLF14, LEMD3, PTH, HOXA4, CPA2, NOTCH4, CAST, CD4, BSCL2, IRS1,
IDS, CBS, SRC, SP7, CRTAP, CDKN1C, FOXP2, C6, GRB2, KCNQ1, PLAGL1, FGFR3, DNMT3L, MBP, HELB, PHKB, DYRK1A, PTER, SERPINH1, IGF2, CPM, GLI3, ANKRD11, RB1, CCDC8,
MECP2, RCAN1, HAL, PI3, FGR, GNAS, IGF2R, GET1, BRCA2, TNS3, HMGA2, PADI6, BCR, IGFBP3, NF1, GHR, TUB, PON1, OSCAR, FH, MSN, KLF16, MARCO, TRIO, COL1A1,
TEC, CTCF, GRB7, DNMT1, CSH1, CFTR, PRDM16, MGMT, PTCH1, GH1, HP, SMCHD1, COIL, ZFP57, PPIEL, BRAF, IRAK3, FKBP10, CPA1, IGF2BP3, HIC1, TCF3, SNRPN, NLRP2, C9,
SLC6A5, SLC67A1, PCNA, POLI, EGF, STS, MAK, GLRA1, CTCFL, MBD3, ZNF597, POMC, NSD1, ZBTB33, MYH14, GRB10, GAP43, DAO, COPG2, PAX4, HSF1, BRCA1, FANCA, LARS1, SP2,
KCNE1, USF1, DSCAM, PEG3, SP6, AGA, TRIM37, PHLDA2, G6PD, NLRP7, GRB14, TF, DNMT3A, RS1, VEZF1, GLRB, AHR, DUSP4, U2AF1, COL1A2, EDA, MOS
